# presynaptic membrane organization

Organism: Homo sapiens
Source: Harmonizome dataset GO Biological Process Annotations 2025
Set type: biological process
Association: gene-biological process associations from curated gene annotations
Measurement: association by literature curation

The maintenance of membrane composition in a presynaptic membrane, a specialized area of membrane of the axon terminal that faces the plasma membrane of the neuron or muscle fiber with which the axon terminal establishes a synaptic junction. (Gene Ontology, GO_0097090)

Genes (10):
- NRXN1 (neurexin 1)
- PTEN (phosphatase and tensin homolog)
- CNTN2 (contactin 2)
- NLGN4X (neuroligin 4 X-linked)
- NLGN2 (neuroligin 2)
- IL1RAPL1 (interleukin 1 receptor accessory protein like 1)
- CORIN (corin, serine peptidase)
- NLGN1 (neuroligin 1)
- PTPRD (protein tyrosine phosphatase receptor type D)
- NLGN3 (neuroligin 3)

Link: http://amigo.geneontology.org/amigo/term/GO:0097090
